Gene list: Astroblastoma
Species: Homo sapiens
Database: Enrichr library Rare Diseases AutoRIF Gene Lists
Set type: genes associated with a disease
Resource: https://amp.pharm.mssm.edu/geneshot/

Genes (100):
- IL13 (interleukin 13)
- OLIG2 (oligodendrocyte transcription factor 2)
- YAP1 (Yes1 associated transcriptional regulator)
- BRAF (B-Raf proto-oncogene, serine/threonine kinase)
- RHOA (ras homolog family member A)
- FGFR1 (fibroblast growth factor receptor 1)
- CD274 (CD274 molecule)
- POLE (DNA polymerase epsilon, catalytic subunit)
- HMOX1 (heme oxygenase 1)
- EFS (embryonal Fyn-associated substrate)
- CD44 (CD44 molecule (IN blood group))
- ASL (argininosuccinate lyase)
- FAS (Fas cell surface death receptor)
- MYC (MYC proto-oncogene, bHLH transcription factor)
- CDKN1A (cyclin dependent kinase inhibitor 1A)
- MSC (musculin)
- MTOR (mechanistic target of rapamycin kinase)
- PTCH1 (patched 1)
- TERT (telomerase reverse transcriptase)
- BAX (BCL2 associated X, apoptosis regulator)
- GSC (goosecoid homeobox)
- BCL2 (BCL2 apoptosis regulator)
- HEBP1 (heme binding protein 1)
- CD68 (CD68 molecule)
- BIRC5 (baculoviral IAP repeat containing 5)
- H3-3A (H3.3 histone A)
- NFE2L2 (NFE2 like bZIP transcription factor 2)
- C6 (complement C6)
- PDCD1 (programmed cell death 1)
- PCNA (proliferating cell nuclear antigen)
- REN (renin)
- NF1 (neurofibromin 1)
- CCK (cholecystokinin)
- CDKN2A (cyclin dependent kinase inhibitor 2A)
- MMUT (methylmalonyl-CoA mutase)
- VEGFA (vascular endothelial growth factor A)
- BAD (BCL2 associated agonist of cell death)
- PRKN (parkin RBR E3 ubiquitin protein ligase)
- MGMT (O-6-methylguanine-DNA methyltransferase)
- SMO (smoothened, frizzled class receptor)
- SHH (sonic hedgehog signaling molecule)
- TP53 (tumor protein p53)
- GFAP (glial fibrillary acidic protein)
- ATM (ATM serine/threonine kinase)
- COIL (coilin)
- RB1 (RB transcriptional corepressor 1)
- BCR (BCR activator of RhoGEF and GTPase)
- MMP9 (matrix metallopeptidase 9)
- PTGS2 (prostaglandin-endoperoxide synthase 2)
- KIAA1549 (KIAA1549)
- MMP2 (matrix metallopeptidase 2)
- CASP8 (caspase 8)
- VIP (vasoactive intestinal peptide)
- EZH2 (enhancer of zeste 2 polycomb repressive complex 2 subunit)
- CCND1 (cyclin D1)
- KIT (KIT proto-oncogene, receptor tyrosine kinase)
- ABCG2 (ATP binding cassette subfamily G member 2 (JR blood group))
- MKI67 (marker of proliferation Ki-67)
- CASP3 (caspase 3)
- NPS (neuropeptide S)
- EGF (epidermal growth factor)
- PROM1 (prominin 1)
- MYCN (MYCN proto-oncogene, bHLH transcription factor)
- CA2 (carbonic anhydrase 2)
- GLI1 (GLI family zinc finger 1)
- TGFB1 (transforming growth factor beta 1)
- ZEB1 (zinc finger E-box binding homeobox 1)
- NANOG (Nanog homeobox)
- GAN (gigaxonin)
- AKT1 (AKT serine/threonine kinase 1)
- RELA (RELA proto-oncogene, NF-kB subunit)
- TF (transferrin)
- STAT3 (signal transducer and activator of transcription 3)
- BDNF (brain derived neurotrophic factor)
- AURKA (aurora kinase A)
- ARC (activity regulated cytoskeleton associated protein)
- CD4 (CD4 molecule)
- APP (amyloid beta precursor protein)
- EGFR (epidermal growth factor receptor)
- IDH2 (isocitrate dehydrogenase (NADP(+)) 2)
- CTNNB1 (catenin beta 1)
- PTEN (phosphatase and tensin homolog)
- MDM2 (MDM2 proto-oncogene)
- RAC1 (Rac family small GTPase 1)
- SMAD2 (SMAD family member 2)
- CXCR4 (C-X-C motif chemokine receptor 4)
- HIF1A (hypoxia inducible factor 1 subunit alpha)
- IDH1 (isocitrate dehydrogenase (NADP(+)) 1)
- CDK4 (cyclin dependent kinase 4)
- CD34 (CD34 molecule)
- RHO (rhodopsin)
- TNF (tumor necrosis factor)
- ALK (ALK receptor tyrosine kinase)
- SRC (SRC proto-oncogene, non-receptor tyrosine kinase)
- NOTCH1 (notch receptor 1)
- MAP2 (microtubule associated protein 2)
- SOX2 (SRY-box transcription factor 2)
- CDK6 (cyclin dependent kinase 6)
- ATRX (ATRX chromatin remodeler)
- PDGFRA (platelet derived growth factor receptor alpha)
